negative regulation of calcium ion-dependent exocytosis
Xenopus tropicalis, Gene Ontology annotations

Any process that stops, prevents, or reduces the frequency, rate or extent of calcium ion-dependent exocytosis.

Identifier: GO:0045955
Synonyms: down regulation of calcium ion-dependent exocytosis; down-regulation of calcium ion-dependent exocytosis; downregulation of calcium ion-dependent exocytosis
Parent terms: is a regulation of calcium ion-dependent exocytosis; is a negative regulation of regulated secretory pathway
Regulates: negatively regulates calcium-ion regulated exocytosis
Aspect: biological process
Evidence codes: IBA biological aspect of ancestor

Genes annotated directly (1):
- cbarp (CACN subunit beta associated regulatory protein): involved in, IBA
